# synaptic transmission, glycinergic

Organism: Bos taurus
Source: Gene Ontology annotations
Aspect: biological process
Evidence codes: IBA biological aspect of ancestor; IEA electronic annotation; ISS sequence or structural similarity

The vesicular release of glycine from a presynapse, across a chemical synapse, the subsequent activation of glycine receptors at the postsynapse of a target cell (neuron, muscle, or secretory cell) and the effects of this activation on the postsynaptic membrane potential and ionic composition of the postsynaptic cytosol. This process encompasses both spontaneous and evoked release of neurotransmitter and all parts of synaptic vesicle exocytosis. Evoked transmission starts with the arrival of an action potential at the presynapse.

Genes annotated directly (3):
- GLRB (glycine receptor beta): involved in, IBA
- GLRA1 (glycine receptor alpha 1): involved in, ISS
- SLC6A5 (solute carrier family 6 member 5): involved in, IBA; IEA

Identifier: GO:0060012
Synonyms: glycinergic synaptic transmission
Parent terms: is a chemical synaptic transmission
